# spliceosomal complex disassembly

Organism: Saccharomyces cerevisiae S288C
Source: Gene Ontology annotations
Aspect: biological process
Evidence codes: IBA biological aspect of ancestor; IDA direct assay; IEA electronic annotation; IGI genetic interaction; IMP mutant phenotype

Disassembly of a spliceosomal complex with the ATP-dependent release of the product RNAs, one of which is composed of the joined exons. In cis splicing, the other product is the excised sequence, often a single intron, in a lariat structure.

Genes annotated directly (6):
- CWC23 (U2-type spliceosomal complex subunit CWC23): involved in, IGI with PRP43 PMID:19822657; IGI with SPP382 PMID:19822657; IBA
- DED1 (DEAD-box ATP-dependent RNA helicase DED1): involved in, IDA PMID:16556937
- NTR2 (Ntr2p): involved in, IDA PMID:16357217; IDA PMID:16880513; IMP PMID:16880513; IEA
- PRP22 (DEAH-box ATP-dependent RNA helicase PRP22): involved in, IMP PMID:9524130
- PRP43 (DEAH-box ATP-dependent RNA helicase PRP43): involved in, IDA PMID:16357217; IGI with SPP382 PMID:17875666; IEA
- SPP382 (mRNA splicing protein SPP382): involved in, IDA PMID:16357217; IDA PMID:16880513; IMP PMID:16880513; IGI with PRP43 PMID:17875666; 2 more

Complexes and other annotated entities (1):
- Post-mRNA release spliceosomal complex: acts upstream of or within, IDA PMID:16357217

Identifier: GO:0000390
Synonyms: spliceosome complex disassembly
Parent terms: is a protein-RNA complex disassembly; part of mRNA splicing, via spliceosome
